Organism: Mus musculus
Source: Mouse Genome Informatics, Mammalian Phenotype annotations of single-gene genotypes

Genes whose perturbation gives this phenotype (19):
- Apela (apelin receptor early endogenous ligand): Apela<tm1.2Brre>/Apela<tm1.2Brre> PMID:28663440
- Arhgdia (Rho GDP dissociation inhibitor alpha): Arhgdia<tm1Ytk>/Arhgdia<tm1Ytk> PMID:10498891
- Bcl2 (B cell leukemia/lymphoma 2): Bcl2<tm1Dlo>/Bcl2<tm1Dlo> PMID:9794553
- Cd151 (CD151 antigen): Cd151<tm1Nki>/Cd151<tm1Nki> PMID:17015618
- Cfh (complement component factor h): Cfh<tm1.1Song>/Cfh<tm1.1Song> PMID:28057640
- Clic5 (chloride intracellular channel 5): Clic5<jbg>/Clic5<jbg> PMID:20335315
- Crim1 (cysteine rich transmembrane BMP regulator 1): Crim1<Gt(KST264)Byg>/Crim1<Gt(KST264)Byg> PMID:17460146
- Fas (Fas cell surface death receptor): Fas<lpr>/Fas<lpr>
- Fbln1 (fibulin 1): Fbln1<tm1Tmpl>/Fbln1<tm1Tmpl> PMID:11564885
- Gdnf (glial cell line derived neurotrophic factor): Gdnf<tm1Lmgd>/Gdnf<+> PMID:20943767
- Lama5 (laminin, alpha 5): Lama5<tm1Jhm>/Lama5<tm1Jhm> PMID:10625553
- Lmx1b (LIM homeobox transcription factor 1 beta): Lmx1b<tm1Rjo>/Lmx1b<tm1Rjo> PMID:11956245
- Nos3 (nitric oxide synthase 3, endothelial cell): Nos3<tm1Unc>/Nos3<tm1Unc> PMID:19036847
- Notch2 (notch 2): Notch2<tm1Grid>/Notch2<tm1Grid> PMID:11171333
- Nphs2 (nephrosis 2, podocin): Nphs2<tm1Antc>/Nphs2<tm1Antc> PMID:14701729; Nphs2<tm2.1Antc>/Nphs2<tm2.1Antc> PMID:18288100
- Rrm2b (ribonucleotide reductase M2 B (TP53 inducible)): Rrm2b<Gt(OST85254)Lex>/Rrm2b<Gt(OST85254)Lex> PMID:15723268
- Stox1 (storkhead box 1): Stox1<tm1Rkl>/Stox1<tm1Rkl> PMID:33301424
- urehr1: urehr1/urehr1 PMID:17264314
- Vegfa (vascular endothelial growth factor A): Vegfa<tm1Pec>/Vegfa<tm1Pec> PMID:12039984

Further genes annotated to more specific terms (2):
- Magi2 (membrane associated guanylate kinase, WW and PDZ domain containing 2)
- Foxc2 (forkhead box C2)

Phenotype: abnormal glomerular capillary endothelium morphology
any structural anomaly of the thin, extremely flattened layer of cells that line the interior surface of glomerular capillaries and is densely perforated by large transcellular pores (aka fenestrae or fenestrations) that, unlike those of other fenestrated capillaries, are generally thought to lack diaphragms
Identifier: MP:0011453
Parent terms: is a abnormal blood vessel endothelium morphology; is a abnormal glomerular capillary morphology
Child terms with annotated genes: abnormal glomerular endothelium fenestra morphology (9)
